Organism: Homo sapiens
Source: ChEA3 tissue library, prostate
Content: genes co-expressed with the factor in samples of this tissue

Co-expressed genes (300):
AFP, LRRC14B, ZNF603P, SPATA9, AC016577.1, HSD3BP3, PRSS45P, MTCO2P21, OR14L1, SPZ1, TM4SF19-DYNLT2B, CTD-2522B17.8, GPR150, AC069257.6, RP11-332L8.1, UBL5P3, GTF3AP1, C3orf22, NKAPL, LTC4S, GUSBP6, ACOT12, SEPHS1P6, CPA3, TMED11P,
RP11-669B18.1, RP11-492I2.1, LIN28AP1, C1orf185, RP4-633H17.2, CTD-2593A12.3, AC092159.1, MTND3P16, AC092578.1, RP4-801G22.3, MTND4LP17, RP4-771M4.2, AC016561.1, RP11-122G18.9, RP11-690C23.3, AQP12A, RP11-756P10.1, RPS17P1, RP11-668G10.2, HMGB3P3, RP11-708J19.3, RP4-682E18.1, RP11-270B14.1, AC007969.4, ZNF474,
CYCSP12, SPINK8, RP3-336K20__B.2, H1-8, MSGN1, MAS1L, ROPN1, AC096649.1, AQP12B, Z95704.3, NEU4, RPL17P17, AC069213.4, RP11-136I13.1, RP11-369K17.2, BCL9P1, RP11-281O15.7, BCL2L12P1, RP11-517B11.6, DPPA2P3, RP3-522D1.2, UBTFL8, MRPL50P1, RPL3P13, CTC-447K7.1,
MCFD2P1, MRPL57P3, RP11-373N24.2, ASS1P7, RP11-447H19.4, RP11-480D4.4, ELOCP21, AC092933.3, RP11-451H23.1, VN1R13P, PABPC1P7, PRSS46P, AC005041.11, RP11-98D18.7, CFAP100, C1QTNF2, RP5-837O21.2, GTF2F2P1, FAM170A, CTXN3, DCLK3, IL17B, RP11-466G12.2, RPLP1P6, CTD-2301A4.1,
RP11-798K23.5, RP11-529F4.1, RP11-731C17.1, CTD-2195M15.1, ADRA1B, RP11-457M11.6, RP11-435F17.3, NPY5R, RP1-130G2.1, RP11-72M10.4, RP11-478C6.1, RP11-550I24.3, TLR9, RPL6P9, A4GNT, TVP23BP1, CTD-2015H6.2, IL38, GNAT1, EIF3KP1, CTC-563A5.4, RP11-416H1.1, RP11-440D17.5, ALG1L6P, RPL23AP40,
RPL7P17, RP3-520B18.1, HTR1F, MARK3P3, DDTP1, RP11-449H3.2, OR13Z3P, DUX4L9, CTC-428G20.1, DAP3P2, BRD9P2, RP11-379K17.5, WBP11P1, AC011380.8, SEPHS2P1, TMED10P2, SMIM23, RPL7P18, KRT8P29, RP11-648M2.1, OR7E122P, AOX3P, RP11-478C6.6, C5orf52, ALMS1P1,
RP11-26H16.4, DKK2, RP11-530A18.1, SLC6A7, RPSAP39, GAPDHP47, DDX11L10, RP11-72K17.1, SNAI1P1, HSPE1P23, PRAMEF22, RPL12P21, CTD-2275D10.2, TRIM61, FOSL1P1, PLAC8L1, RPL38P4, PCDHB4, TIFAB, MEGF10, RP11-206P5.2, RP11-123J14.4, POU4F3, RXFP3, RP11-567M21.3,
ZDHHC19, HSPA8P19, RPL21P42, CTD-3214H19.12, FOXD4L1, COX6B1P5, AC015977.5, ARHGAP42P5, KRT18P63, TIGD4, APOC4, RP11-764I5.1, SUCNR1, AC007919.19, RP11-10L12.1, CTD-2235C13.1, FFAR1, SLC25A31, ZKSCAN8P1, RP11-546B8.3, RP11-57B24.1, BTN1A1, HMGB3P22, LMX1A, AC007679.4,
PRDX2P3, GPX5, MTCO3P9, RP11-447L10.1, TAFA1, SETP11, RP11-83A24.1, SLCO4C1, PLSCR2, COX20P2, RP11-427P5.3, AC011242.5, TRIML1, ACTG1P1, KRT18P15, HELT, SLC17A3, TMPRSS11GP, SLC31A1P1, CD200R1, GABRG1, RP11-10K17.3, ALLC, KCNMB2, CDC42P5,
HMGA1P2, RPS14P8, TMIE, NRROS, HESX1, ATP2B2, CD80, NAT8B, ZNF732, C1GALT1C1L, SOX30, DAZL, COL23A1, C6orf52, LARP1P1, IL4, AC068134.10, RP11-390G14.1, RP11-102M11.1, RP11-780M14.1, GMPSP1, AC138517.6, OR7E59P, AC016894.1, RP11-461G12.2,
IL5, RASL11B, AC010468.1, STK32B, TEKT4, HUS1B, SLC34A1, SETP17, RP11-397E7.4, TEX44, ALG1L7P, AC020550.7, MTATP6P13, RP11-157J24.1, GCNT2P1, CD86, RP11-38C17.1, CD180, RP11-320P11.1, ADAD1, RP11-420L9.2, CNTN2, AANAT, AC092651.1, GYPE,
RP11-447H19.3, PDHA1P1, PPP1R3G, C5orf58, RP11-65E22.2, CRHBP, PDCL3P4, GUSBP4, CNTNAP5, AC132008.1, RP11-384L8.2, AC013439.4, RP1-13D10.3, C3orf49, MYL12BP2, RP11-252I14.2, CR1L, TIMD4, TTC23L, RP1-272E8.1, RP11-395L14.13, GJC2, ZNF602P, AF196972.3, CCDC185

Transcription factor: ZNF366 (zinc finger protein 366)
